# nuclear-transcribed mRNA catabolic process, nonsense-mediated decay

Organism: Candida albicans SC5314
Source: Gene Ontology annotations
Aspect: biological process
Evidence codes: IBA biological aspect of ancestor; IEA electronic annotation; ISS sequence or structural similarity

The nonsense-mediated decay pathway for nuclear-transcribed mRNAs degrades mRNAs in which an amino-acid codon has changed to a nonsense codon; this prevents the translation of such mRNAs into truncated, and potentially harmful, proteins.

Genes annotated directly (3):
- DCP2 (decapping enzyme complex catalytic subunit): acts upstream of or within, IEA
- CAALFM_C111900CA (uncharacterized protein): acts upstream of or within, IEA | involved in, IBA
- NAM7 (ATP-dependent RNA helicase): acts upstream of or within, ISS PMID:12760852 | involved in, IBA

Genes annotated directly: involved in, IBA (4):
- CAALFM_C203550CA (uncharacterized protein)
- CAALFM_C401020CA (uncharacterized protein)
- CAALFM_CR06680CA (RNA helicase)
- GCR3 (Gcr3p)

Further genes annotated to more specific terms (1):
- SKI2 (SKI complex RNA helicase subunit)

Identifier: GO:0000184
Synonyms: mRNA breakdown, nonsense-mediated decay; mRNA catabolic process, nonsense-mediated; mRNA catabolism, nonsense-mediated; mRNA degradation, nonsense-mediated decay; nonsense-mediated mRNA decay; nuclear mRNA catabolic process, nonsense-mediated decay
Parent terms: is a nuclear-transcribed mRNA catabolic process
Child terms with annotated genes: nuclear-transcribed mRNA catabolic process, 3'-5' exonucleolytic nonsense-mediated decay (1)
